GOBP_METENCEPHALON_DEVELOPMENT
Mus musculus, MSigDB 2026.2.Mm, GO biological process

metencephalon development

Exact source: GO:0022037

Members (152):
B4galt2 Arcn1 En1 Cdk5 Otx2 Comt Grin1 Nav2 Mecp2 Ccr1 Skor2 Igf1r Abl1 L1cam Trnp1 Atp7a Zbtb18 Ophn1 Tuba1a Smo Atg7 Sez6 Klhl1 Gart Pianp
Sec24b Lhx1 Ttll1 Bcl2 Grin3a Pfdn1 Scrib Hspa5 Lrp6 Kndc1 Aars1 Sez6l Rora Rpgrip1l Cend1 Neurod1 Ncstn Crk Atic Nlgn4l Atxn2 Sez6l2 Gas1 Wnt7a Slc4a7
Hoxb1 Gba1 Foxp2 Ezh2 Ptpn11 Gpr161 Ptf1a Zfp365 Trp53 Whrn Sdf4 Atf2 Kcne1 Otx1 Fbxo41 Cntn1 Abat Nfix Atrn Ccdc134 Cdk5r1 Sstr1 Caps2 Fzd4 Ttbk2
Lmx1a Cntnap2 Foxc1 Hap1 Gabrb3 Nr2c2 Faim2 Ogdh mt-Co1 Gnpat Hspa8 Gli2 Gli1 Ldb1 Kat2a Prox1 Usp9x Fcgr2b Gpx4 Cd3e Samd4b Mdk Kif14 Ptprs Igsf3
Crkl Serpine2 Map2k1 Kcnc1 Dab1 Clp1 Agtr2 Nrxn1 Ulk1 Ptbp2 Myo16 Pcnt Lmx1b Uqcrq Herc1 Lpar1 Psen1 Dll1 mt-Nd4 Lhx5 Fktn Myh10 Pdss2 Ncoa1 Hoxa1
Naglu Rfx4 Cacna1a Slc25a46 Ascl1 Sema4c Coq8b Sptbn2 Wnt1 Pantr2 Gdf10 Cplane1 Neurod2 Cdk5r2 Ttc21b Dixdc1 Atp2b2 Phox2a Cbs Grid2 Psap Abl2 Gbx2 Nanos1 Agtpbp1
Cbln1 Rere
